Organism: Homo sapiens
Source: Harmonizome dataset GO Biological Process Annotations 2015 (part 2 of 2)
Set type: biological process

Genes, continued:
C8A, TRPM4, PRSS12, FAS, PIGU, TAF5, AARS1, VPS37C, TTC3, APEH, SERPING1, MORC3, CTDSP1, ELP4, STK32A, TRAK1, F13A1, ANKK1, VPS37D, GCA, UBE2N, USP5, USP14, FBXW7, AIP,
SEPHS1, GNPNAT1, ATM, TRIM41, VPS28, ING5, PRSS58, CAD, FLT1, NSMCE1, RNF144B, GGCX, NRBP1, CAPN10, TRIO, ECEL1, BMPR1B, SELENOF, LMTK1, SACS, TREM1, MARCHF1, PEF1, GMFG, STKLD1,
MYOD1, CPN1, HYOU1, DNAJB6, SETD1A, MST1L, F9, DENND3, CELA1, WSB1, GALNT16, ELOC, DUSP10, ATP23, ST8SIA4, CHST8, ANP32B, USPL1, MDH2, TEX14, ABCA7, B3GALNT1, APOM, HTRA3, CHM,
HS6ST1, PPP4R2, METAP1, EIF4G1, GALNTL6, BUB3, MKKS, RNF19B, ATG4D, FBXL2, CCNH, DDOST, PIGZ, EIF2S1, GLRX, USP13, KLHL20, BARD1, MRPL37, PTPRC, PLAT, UBXN11, MUSK, APP, TYRO3,
RHO, ITGB3, SDHAF2, PIGQ, LTK, SGF29, MRPS35, AURKC, GALNT8, SPCS1, PTPRU, KDM8, MCRS1, NRIP2, CPB1, MST1R, LTF, TAF6L, ADAMTS13, STAMBP, TENM4, TUBB2A, PIM1, CLIP3, PABPC1,
KIT, COP1, DDB2, LMAN1, PDCD2, EVPL, TOMM20, TOR3A, CCK, CTSO, USP54, TTBK2, TAF5L, TRAF2, KMT2A, RNPEP, SOCS3, GOLPH3, ACVR1, B3GAT2, GAL3ST3, RPS21, CUL4B, PIAS3, MAP2K7,
PELI3, ADD1, SUDS3, TRIM38, PRKCE, EDEM3, IMMP1L, CASK, KANSL2, DSP, CPA1, PSMD10, ACACA, UFM1, SASH1, ATG4C, SRPK2, CCNF, MAPKAPK2, ST3GAL5, MAPK9, BEX3, CAMK1D, ALG10B, CPA5,
TIMM8B, FKBP14, PTPRJ, MEN1, OTUD7A, RIOX1, DPY30, SEC61G, SULF2, USP17L19, PRSS53, RNF19A, CDC42BPA, CPD, HSPA6, CASP9, NDEL1, P3H2, PRKCG, ADAMTS2, ZNRF3, RPS27L, ADAMTS17, CPZ, ST6GALNAC1,
CAT, CHST14, EIF2B5, ADAMTS4, CRBN, SSU72, UBE2J1, POFUT4, CTRL, HARS2, RPL39L, PAPPA, GPHN, SETD6, PTPRG, DCTN1, UCHL5, KLK5, TAOK2, COPS2, PTPN3, ELP1, ARIH2, ST6GAL1, SMAD3,
EIF2B2, MTMR6, HDGF, NEK2, PER1, RARA, MTFMT, BAP1, PRKD3, PTPA, SIRT5, CUL7, ZDHHC20, CYLD, PPARA, RNF135, MRPL44, RNF141, CXCL8, ERC1, USP11, PGAP3, MVB12A, TBC1D10A, ENPEP,
MCFD2, NANS, HARS1, COL4A3, AIFM1, HECTD2, PAPPA2, IRAK4, MGAT4A, UBE4B, GAK, MUC4, MMD2, PAK4, MTRF1L, IL4, PPP2R5C, DIABLO, EYA4, MARCHF9, PRSS36, IL21, SENP8, SSH1, DUSP16,
CTDNEP1, MAP3K9, CDC73, FBXL14, RET, B3GNT5, POMGNT2, SRMS, KLHL12, TPSAB1, PSEN1, PRPF19, DISP1, B4GALT2, GZMA, KNG1, RPS20, C5, EEF1A1, EPHB3, ALG9, SLC35H1, MUCL1, DSTYK, MBD3,
MARK3, FAF1, SPOP, PDCL, STX1A, TMX4, AXIN1, CDC16, TTLL2, MIB2, CAND2, TXN, RXYLT1, CTSV, LRR1, UBA2, TUBA1B, STAR, GRK1, HSF1, NEURL1B, ERN2, USP17L4, RUNX3, EPO,
TGM2, PADI1, PDXP, ST3GAL6, PCYOX1L, EGLN3, CUL5, MGAT4B, CNDP1, BCL11A, MRPS17, BMPR2, EIF1AX, DCLK2, USP39, ROBO1, KDM5D, APOE, BAG4, ERAP2, SEC11A, CCND1, PIGG, MRPS15, CLCA4,
FBXO25, FBXO4, PIGV, TOM1L1, MMP14, CCT6B, PRDX4, EGF, RPS8, DPY19L3, PIGB, USP30, CISH, PSMB4, MASP1, ADAMTS7, HEXB, PTPRB, BLMH, TFPI, CGA, HMGA2, LTA4H, MRPS6, CCL5,
BIRC8, OTUD6B, PRLR, EIF4E, ATG4B, ADAMTS6, IGF1, MAP3K8, CCNB1IP1, PRSS33, MAP3K5, IGFBP2, TRIM32, PRKAB2, NLRP3, PTRH1, PRKCQ, PROC, MSRA, NPRL2, HSP90AB1, RPL31, PPIG, UQCRC2, RPN2,
ATE1, STK31, MRPL32, NCOA2, FUT2, RIPK2, MMP19, PINK1, MAP4K3, NEK9, ERO1B, POFUT2, DUSP6, S100A9, SPOPL, SBK1, MYLK3, DPEP3, TSPYL2, PCOLCE, JADE3, UBE2NL, SPRR1B, APOA5, CCNB1,
KLK11, PTPN4, EIF2AK1, PBK, HDAC2, PDZRN4, ENTPD5, DTX4, DOLK, PPID, PICK1, CWH43, MOS, WDR45, PIAS2, OGA, COPS8, RAD23A, LORICRIN, AIPL1, CDK5, CTRB2, HOPX, PRKCD, TBCB,
PGA4, MRPL22, MRPL39, DOHH, MRPL50, PNCK, UEVLD, ADAMTS8, EOGT, EGR2, BMP10, DNAJC6, PRDX3, GPS1, ERAP1, EXT2, AKT1, PLK3, PSMD6, DHCR24, SENP7, KIF14, PCMTD2, MAP4K2, CHRM3,
KDM5B, KDM2B, PRMT2, CSNK2A1, USP18, UBE2Z, KLK4, UBAC1, KEL, UBE2E2, CASP8, ATG4A, WFDC2, FKBP5, RNF125, WNK1, TUSC3, PPM1B, LAP3, HSP90B1, CYP11A1, NOTCH1, AGO2, PIKFYVE, FBXL22,
TBL1XR1, EPHA4, FKBP7, UBE2S, SMAD5, FUT9, RNF14, TSPAN15, DLG1, APOC2, MUC13, EPHA3, GGT6, SUMO4, CSGALNACT2, DCAF4, PCGF1, CLK1, PSME3, RPN1, MME, ADAMTSL5, TINAGL1, FBXO40, WDSUB1,
PJA1, RNF13, RPS6KL1, MTMR14, RNF130, SIK2, STUB1, CTSK, RC3H2, FEM1A, ATG12, ADAM7, CD28, RPRD1A, SSR1, RPL18, KLHL17, GRM5, CFH, COPS4, RPL28, SLC30A5, BIRC6, CDH1, MAST4,
TXN2, ZNF335, RPS6KA2, BTRC, USP17L13, BCKDK, UBR2, CPA2, TTLL1, PRSS48, ZDHHC15, H2BC1, GZMH, USP36, B3GALT2, PARP1, ARSD, MELK, B3GALT4, NPTN, PGAP2, MRPS30, EPHB4, EPHA6, IFI16,
ZDHHC18, PCMT1, TSSK4, VCPIP1, MLKL, FBXL5, LMTK3, RARS2, QPCT, TLR4, FBXO45, DOT1L, TRIM68, GSPT2, LCK, DNAJC4, MRPL42, NACC2, SUMF2, TRPM6, POC1B-GALNT4, CLN3, ALG5, BMP2, PRKG1,
DUSP11, RPLP2, OMA1, MEP1B, RAD18, MUC6, HSP90AA1, EDEM2, EIF2B4, UNKL, SUFU, BMX, MRPS10, COQ8B, STK38L, LMO7, EFEMP1, EPHA7, SUZ12, KLHDC3, STYK1, B3GNT6, TRIM71, MERTK, WWTR1,
ATXN7L3, ACVR2B, CAMK2A, RAB27A, LRRK2, CDK19, USP3, CDK8, HABP2, APOA1, ASB8, UBR5, TUBB3, GADD45GIP1, DPH6, NEK8, SGK1, RNF146, BAG3, TRABD2B, TRRAP, KDM7A, LRRC41, MRPL53, PAK1,
HEMK1, POFUT3, SIL1, TRIM63, PSME2, WIPI2, CFL1, ADAM18, NEK11, ADPRH, USE1, CASP10, USP40, NPL, TLK2, PMM2, ECRG4, CMAS, TSHB, TMPRSS15, ANAPC5, RPL37A, RACK1, CAPN6, HDAC4,
EIF3D, TESK1, HSPA14, GAL3ST4, CPA3, CDC37L1, DTX1, GFER, IGHMBP2, TMPRSS13, RANBP2, LCAT, CSNK1G1, MAST3, FAP, SEC24C, RPS14, ULK4, ELP3, MVB12B, TXNDC11, ALOX12B, NAE1, CRTAP, STRADB,
PHKG1, RHBDF1, CASP3, TSG101, SERP1, AMHR2, TMPRSS9, CAND1, PSMA4, DPP3, BAX, MRPL3, RNF2, BMAL1, HPX, SPPL2B, GALNT13, CPNE3, LDB1, SPRR3, TSPAN5, DPP4, PSMA8, MIB1, PIN4,
LIPT2, RNF4, TOMM22, TPP2, PSMC4, PDIA3, IRF9, CFD, ADAMTS18, UBR3, ERG, EIF2A, MRPL21, CLOCK, WFS1, NAGPA, DHH, ASB12, UVSSA, RNF115, PTK2, HLCS, MOCS3, APOL5, CSNK1G2,
TSPAN17, USP29, TIMM44, TUBB4B, CHST9, EIF4A1, PTCD3, DYRK1A, MMD, PIK3CD, USP17L11, PLG, TINAG, ZDHHC21, ETF1, PERP, CDK5R1, CHST5, ROR1, BIRC3, PCBP2, USP25, GXYLT2, TLR9, TPSD1,
ADAM20, MT3, TIE1, TRIB1, HDAC9, NGFR, ELOB, DDB1, RPS23, GUCY2D, FBXO3, PLOD1, MRPL51, NUPR1, FUT1, DUSP19, RNF11, PARP10, MOGS, JAG1, DNAJB2, NEUROD2, NPC1, PSMD8, RAG1,
TNFSF10, FBXO9, KLK2, SIRT3, FKBP11, TLR3, USP2, MRPS34, ZDHHC9, BRSK1, ASPH, MAPK1, AMZ1, USP10, RNGTT, LYN, XYLT1, ACY1, FBXO33, UCHL1, TXNDC2, SEC13, HPSE, MRPL43, IARS2,
DDIT3, UBE2L6, VRK3, PSMC3, FEM1B, PRSS46P, RBM3, PLK2, HERPUD1, STT3A, NTRK2, B4GALT7, B4GALT6, ATP7A, DPEP2, PHF2, BTG2, ARSI, NAA20, TTC1, DAP, RNF20, BHMT, ILKAP, EPB42,
GUCY2F, CLK2, HLTF, SULF1, IGFBP6, VPS37A, GOSR2, UBE2D1, CDK5RAP3, CASP8AP2, NFKB1, RNF152, VAMP2, PRSS56, TSSK6, NPR2, RPS6KA5, PTPRK, GALNT5, GAN, TRIM58, PPIL1, HIPK3, TRIM9, FZR1,
EEF1G, DNER, CSNK1D, PDZD4, SOX11, RNF170, NTRK3, HSPA5, FGFR4, CDK16, KCTD13, HIF1A, PSMB8, MAPKAPK5, CDK3, DNLZ, GGH, FUT3, RAB7A, PPARG, RBX1, METAP2, SPSB2, SOCS6, KLK3,
AAK1, EXOC1, FOLH1B, SCPEP1, CSNK2B, TMPRSS4, MRPL57, GALNT17, PELI1, ADAM12, PSMB11, MRPL40, PRTN3, PDZRN3, CCT7, SSH2, TMPRSS3, VBP1, RPL4, PTPN1, FKBP6, MANEA, PSMA1, RPS6KC1, NEU4,
TIPARP, RUSC1, APCS, CBX4, UBE3C, TRIB2, KMT2D, ST14, SETDB2, MGAT4C, DYRK2, PCK1, ATG7, MBIP, MAPK7, B4GALNT2, POMC, B3GNT3, HDAC11, UNC45B, CTSE, RPS24, PPM1D, TRIM23, PORCN,
LMLN, UBE2Q1, NDUFAB1, HECTD3, TIMM9, MYLK2, NECAB3, DNAJB4, MAP3K6, DUSP2, SFPQ, KDR, TSSK1B, TEC, KBTBD13, PTPRE, UHMK1, ASB2, NEK5, SPSB4, PELI2, RPLP1, RPS4Y1, SUV39H2, SAE1,
PRKCZ, NCK1, PRDM7, TBCC, P4HB, BRPF1, CFP, MMP25, ASXL1, FASTKD5, OS9, TEK, ST3GAL1, RPS16, TRADD, RNF114, UBE2B, PAK3, ATXN3, EDEM1, VHL, WWP1, USP17L12, YOD1, IGFALS,
RNF31, DTX3L, PJA2, PRKG2, KLHL10, SUMO2, TGFBR2, UBE3D, RPS19, ARRB2, UGGT1, PPP4R1, CDK1, USP48, CLK4, SAR1B, IRF4, STAT5A, GTF2H3, SIN3B, PFDN4, CUZD1, COL3A1, ANAPC1, DPH5,
PPM1G, IFNL4, DNAJB9, CELA3A, PTPRS, ALPK2, PSMB10, STK4, NAIP, PPM1A, PRKCI, TMPRSS12, CDC20, CHCHD1, DPEP1, UBE2W, DCD, TMPRSS6, IL19, VSIG4, MYLIP, OAS2, RNF187, APOC3, UBE3A,
WNK3, RHBDD1, DCAF17, DCX, LRRK1, SIRT6, DPP8, MRPL52, IL12RB1, GGT7, TMEM129, C1QB, NDST2, FBXL19, PRKAB1, MRPL34, EEF1B2, NSD1, FASLG, TRIM33, PIP, NCOA3, ESCO2, MKRN3, TYSND1,
DR1, RPL12, MKRN1, CDKL2, ST6GALNAC3, RPL7, TMPRSS2, DDX11, TRAIP, PRSS16, RIMKLB, MAP3K1, ATR, PIGA, PRMT6, SLK, LDLR, PTPMT1, ADAMTS14, EIF2AK2, SETD1B, FBXL4, HTRA2, DUSP13B, SIRT4,
BUB1B, IDE, MRPL11, TNFRSF10A, CTSC, TRIM21, MEP1A, PPP1CC, PRKX, APOH, EPC1, TOR4A, ETFBKMT, TNKS2, PSMA2, KDM3A, ABL1, IKBKB, PRSS55, POFUT1, SOCS1, PGAP1, IP6K3, RPS6KA4, ERLIN1,
TTL, ATG10, STK32B, GALNT12, TATDN2, KLK12, PABPC4, NAALAD2, APOL3, KLHL36, C1R, MMP20, TOMM40, AKT3, HS6ST3, EIF3A, SPPL2A, PSMD9, WAC, KDM2A, CNOT4, ASRGL1, UBR4, MPI, MTOR,
DNAJC10, KLHL22, PTPRZ1, ANXA1, MUC7, CDK2, MKNK2, CHMP4C, PREB, PRKCH, HAT1, CCL8, ECE2, ABCA1, CCNE1, MUC5B, FUT6, CFAP20, FNIP2, CSGALNACT1, PTPRF, PFDN5, MRPS25, TESC, ATP6V0D1,
ALG11, SPOCK3, PSKH2, DUSP21, FICD, RPRD1B, PTPN9, SYVN1, NSMCE2, PIGC, USP9X, ADAM21, PRSS37, SLC30A8, PYCARD, PDP2, CDK15, ABI1, SFRP1, C1GALT1, HSPE1, GAPDH, SPPL3, IRAK1, HDAC6,
LHPP, GSK3A, DNAJC3, MAPK8, UBE4A, SENP3, STK17A, DGUOK, B3GALT5, DNAJA2, NPR1, SIAH3, MAN1B1, ALG14, PRSS27, IRAK3, FKBP4, NEDD8, DTL, CDK11B, ERBB4, NCSTN, CFI, IHH, IL17A,
TTK, CLCA2, UBXN2A, MARCHF2, KAT14, CRPPA, UBAP1, RIOK3, UBE2V2, EPHB6, NEK7, EXTL1, MRPL23, FBXO30, CHUK, NUAK1, JAK2, OTUD1, TNFRSF10B, TAF2, CDK17, ECE1, HSPG2, GIP, RUVBL2,
LCN1, NR1D1, HDAC8, EGFLAM, TMPRSS11B, CASP1, HMCES, NANP, RNF213, PDP1, ZMPSTE24, MTX2, PER2, RPL35, TOMM6, TOPORS, RHBDD2, RNASEL, RPAP2, A4GALT, NRBP2, OLR1, RPSA, DAG1, FNTA,
RPL7A, B4GALT5, IRF7, ASB7, USP8, TRAF4, ALG8, ROS1, F2R, RPL39, HUNK, GOLGA7, PCSK5, CYFIP2, PRKN, PPIL3, FBXO31, RRBP1, UIMC1, DARS1, TMPRSS5, NEK6, PCSK7, STK3, EMC3,
UBE2T, RBP3, ACTB, TNIP1, MRPL24, ST13, TRIOBP, MTIF3, PRSS1, SRPRA, PPM1M, PRSS42P, TBCA, FBXO32, CARM1, CNDP2, INSRR, DHDDS, MYO5A, CTSD, ADAM33, CTDP1, PRCP, D2HGDH, DNAJB11,
C1S, RCHY1, PRKAA2, TXNDC5, MSRB1, YES1, DCAF13, UTY, UBB, UST, RPL10A, FKTN, DNAJB5, PIN1, ART1, PSMA6, MYDGF, ADGB, ANAPC10, SCARB1, DNPEP, NPC1L1, PPP6C, PRSS21, RPS5,
DPP6, ACE2, RPS12, OTUD6A, PTP4A3, LIAS, NSFL1C, FUT5, MAP2K5, CD4, EIF5A2, PFDN6, TOR2A, GSPT1, NEU1, ELANE, FANCL, TUBB2B, ASB4, PPIB, ABCF1, ASGR2, KAT5, KDM4C, STRADA,
ANAPC13, P3H1, TNKS, SOX9, TGFBR1, BRD1, FASTKD2, MRPS16, CRP, TTLL10, MASTL, BRMS1, PSMC2, FANCF, UBA1, DNAJC22, MRPS5, NPLOC4, DUSP22, CCT4, OOEP, SATB1, WNK2, MRPL4, GGT1,
PRSS41, ADCK5, EIF4EBP2, MARCHF8, PPP2CA, STK16, PTPRD, PRSS54, PTPRA, LYPLA1, EIF4B, FBXW5, HSPA2, MAP3K20, MMEL1, RFT1, PREP, STYX, HSPBP1, CTSF, TRIM8, USP17L20, RAB40B, CAPN2, EIF3H,
RNF180, ANAPC7, ANAPC4, SIRT1, SCYL3, GALNT9, SPCS3, RHBDF2, SEL1L, FKBP2, TRAF5, MGRN1, GRPEL1, MAPK4, RPL21, DUSP14, SMAD1, CRYAB, GDF2, BRAP, PPEF1, CDKL4, STS, CDKN1A, GAD1,
BRCA1, CBLB, ADAMTS1, ZDHHC7, KLK7, GUCY2C, PPM1F, WNT1, EHMT2, SRCAP, PIGY, PIGO, MOCS2, KDM1A, ACTL6A, LIPE, UFSP1, ANAPC11, UBL4A, BRD8, PSMC6, CAMK2B, MMP27, NEK10, RPS10,
PITRM1, MNAT1, MYSM1, SPSB3, MYH9, CUL2, UBA6, MAN2A1, UBA52, RAD23B, GALNTL5, BIRC5, PTPRO, PTPN2, USP35, RELN, ERBB3, BAZ2A, ZDHHC1, ADAMTS10, RIOK1, RPS28, SIAH1, PCNP, P4HA1,
PGC, RICTOR, ISG15, ASB6, USP17L1, TRIM69, SNRK, LMAN2L, TTC9B, RNF8, TAF10, RPL3L, QPCTL, KLK10, HS6ST2, ST6GALNAC6, PCSK4, RNF25, CLK3, FGA, CDKL1, JADE1, AGTPBP1, UBE2J2, CAPNS2,
WNT5A, USP6, CDC42BPB, FOXRED2, PIK3R1, METTL17, DESI2, TPST1, COPS7B, STYXL2, TMEM59, ZDHHC16, NRIP3, NGLY1, RPS6KA6, FBXL3, TRIM2, PPT1, CDK13, WDR45B, ST8SIA3, TLK1, CDK18, EIF3F, TNF,
LNX1, KAT7, P3H3, PCSK1, PSMD11, TRIM24, CIT, PPME1, USP17L22, TRAF3, DNAJB13, PRDM9, OPN4, SOCS4, MMP16, TSPAN33, PSMD12, KLHL7, RABGEF1, EIF4H, SRP9, TYK2, UHRF2, MAP3K2, OSTC,
MRPL18, UBL5, RPL34, ULK3, ASB5, ZDHHC22, CCL2, LMTK2, SMURF1, JOSD2, F10, FYB1, MAGEC2, ITPKA, MRPS21, PPP5C, MRPL48, CHEK2, MARCHF10, PRSS50, GRK4, TXK, ASB15, ADAMTSL2, PDK1,
KGD4, MMP12, MTA2, USP22, GPC1, TTLL5, CHRM1, SRP19, ERCC3, DCAF10, MARK1, BAG6, CSK, TMPRSS11E, SPSB1, MRPS2, LRPAP1, MRPS9, FKBP15, KLK8, PCSK1N, PTAR1, TUBA1A, NKX3-1, NEU3,
ENC1, OVCH1, ACVR2A, METTL18, TSPAN14, RNF10, SPI1, PXN, EPHA8, TOMM5, ALB, TRIML1, ARF4, NLRP12, ASB17, DCLK3, ST6GALNAC4, PMAIP1, VRK1, CWC27, UBE2C, PIGM, NRK, RBBP6, RNF133,
B2M, WSB2, MSRB3, SEC61B, EED, ARSB, CD46, SRC, LEP, BNIP3, LONP2, PMPCA, ASB9, TRABD2A, ARSG, DUSP5, SUPT3H, BCL2L13, SMAD7, TUBA4A, PKN2, AGBL4, RYBP, MAN1A1, CDKN1B,
COG3, MARCHF6, MRPS14, B3GNT8, DCAF15, MYO3A, DCAF12, FCN1, MUC1, ATXN7, TOR1B, IFT172, MMP11, ACVR1B, APOC1, BCL2L10, TRAP1, TTLL11, PRKAG3, IFT57, HS3ST5, TRIM36, IRAK2, WDTC1, WHR1,
RYK, REST, IGF2, TGFB2, SUPT7L, TASP1, TESK2, CDKL3, SMARCAD1, DHPS, GFM1, KDM1B, ASPHD2, PARP3, STK11, DPM3, MTX1, RNF217, ACE, DLD, FUT7, PSMB3, XPNPEP2, APBB1, MUC16,
SHC1, TRPC4AP, GALNT14, UBE2U, MRPL46, DESI1, QSOX1, PLA2G7, ACVR1C, TTLL3, PPIL4, LTBP4, GZMK, TRIM17, YARS2, TRIM39, COPS3, CUL3, AKAP13, PDCD6, GNE, LONP1, USP17L2, ZDHHC6, MRPL12,
MEAF6, CLGN, APOLD1, L2HGDH, PADI6, USP4, PSMD5, PTPN6, RNF126, ADAM10, LEF1, KDELR3, DNAJA3, PIGF, FADD, MUC20, CDC27, MRPL49

Set: protein metabolic process
The chemical reactions and pathways involving a specific protein, rather than of proteins in general. Includes protein modification. (Gene Ontology, GO_0019538)
Link: http://amigo.geneontology.org/amigo/term/GO:0019538
